Gene list: PMC9245788-Suppl TableS3-S5.docx-1-IBM DM 1 DMPK
Species: Homo sapiens
Database: Enrichr library Rummagene kinases
Study: PMC9245788
Set type: gene sets mined from supplementary tables of open-access papers
Resource: https://rummagene.com/

Genes (10):
GAS2 GATM LDAF1 LGI1 MPPED2 PLCL1 PLCL2 TLE1 TM6SF1 WDR47
